Disease: congenital hydrocephalus 4
Species: Homo sapiens
Database: Rat Genome Database disease ontology annotations
Description: A congenital hydrocephalus that has material basis in heterozygous mutation in the TRIM71 gene on chromosome 3p22.
Identifier: DOID:0070685
Synonyms: Congenital Communicating Hydrocephalus 1; HYC4; HYDCC1; TRIM71-RELATED CONDITION
Parent terms: is a autosomal dominant disease; is a congenital hydrocephalus; is a communicating hydrocephalus
Evidence codes: IAGP association of genotype and phenotype

Genes annotated directly (1):
- TRIM71 (tripartite motif containing 71): IAGP from ClinVar; IAGP from OMIM; IAGP from ClinVar PMID:25741868
